Organism: Caenorhabditis elegans
Source: Gene Ontology annotations
Aspect: biological process
Evidence codes: IEA electronic annotation; IMP mutant phenotype; TAS traceable author statement

Genes annotated directly (1):
- tra-1 (Sex-determining transformer protein 1): involved in, TAS PMID:1339311; IMP PMID:2261640; IMP PMID:3428597; IEA

GO term: female somatic sex determination
The determination of sex and sexual phenotypes in a female organism's soma.
Identifier: GO:0019101
Parent terms: is a somatic sex determination; is a female sex determination
